Organism: Homo sapiens
Source: Harmonizome dataset GO Biological Process Annotations 2015
Set type: biological process

Genes (157):
HAX1, MTOR, MEF2C, IL17A, TESC, L3MBTL1, SFRP1, INHBA, TNFSF11, LYN, ACVR1B, LMO2, MEIS2, CSF1, RIPK1, CDK6, PRXL2A, SCIN, SPI1, IRF7, ESRRA, CCL3, PRMT1, LTF, IFNG,
ID2, IL3, ISG15, THOC5, ZNF16, APC, PPARGC1B, IL23A, ZFP36, LILRB4, KLF10, CEBPB, KITLG, RBM15, TFE3, JUN, FOXP1, IKZF1, HOXA9, SIGLEC15, IL20, ARNT, HOXA7, RAB7B, DCSTAMP,
MAPK14, GPR68, PTPN2, MYC, GATA1, ASXL2, LIF, PIK3R1, TOB2, TWIST2, IL5, FADD, ZNF675, RARA, CSF3, PRKCA, INPP4B, THPO, ZBTB16, SENP1, RCOR1, ADIPOQ, RB1, NCKAP1L, GATA2,
RNF41, NFKBIA, MAFB, CAMK4, PF4, TMEM64, BGLAP, LRRC17, HMGB2, GPR55, GNAS, HMGB3, IL23R, ZBTB46, GABPA, PURB, HOXB8, FAS, ANKRD54, IL4, LEF1, STAT5A, ATP6AP1, CASP8, INHA,
CA2, CDC73, IL34, LOC102725035, KMT2E, OGT, RBFOX2, TYROBP, DLL1, TLR4, MITF, OCSTAMP, PTK2B, FSHR, LDB1, CUL4A, CTNNB1, ZFPM1, TRAF6, TAL1, ACVR2A, KLF13, RASSF2, NF1, JAG1,
TNF, CARTPT, FOS, NDFIP1, STAT5B, SKIC8, SMAP1, RUNX1, FSTL3, APCS, ETS1, PAF1, FSHB, KDM1A, IL12B, FOXO3, HOXA5, CCR1, C1QC, FES, CTNNBIP1, CD101, LEO1, ACIN1, CREB1,
TLR3, HIF1A, CIB1, MEIS1, LEP, LILRB1, CTR9

Set: regulation of myeloid cell differentiation
Any process that modulates the frequency, rate or extent of myeloid cell differentiation. (Gene Ontology, GO_0045637)
Link: http://amigo.geneontology.org/amigo/term/GO:0045637
